# drospirenone / ethinyl estradiol

Organism: Homo sapiens
Source: DGIdb

Targets (5):
- PROS1 (protein S): PharmGKB
- SERPINC1 (serpin family C member 1): PharmGKB
- CYP2C19 (cytochrome P450 family 2 subfamily C member 19): PharmGKB
- PROC (protein C, inactivator of coagulation factors Va and VIIIa): PharmGKB
- F5 (coagulation factor V): PharmGKB
